immunoglobulin mediated immune response
Homo sapiens, Harmonizome dataset GO Biological Process Annotations 2023

An immune response mediated by immunoglobulins, whether cell-bound or in solution. (Gene Ontology, GO_0016064)

Link: http://amigo.geneontology.org/amigo/term/GO_0016064
Set type: biological process
Association: gene-biological process associations from curated gene annotations
Measurement: association by literature curation

Genes (31):
- FCER1G (Fc epsilon receptor Ig)
- FCGR2B (Fc gamma receptor IIb)
- HLA-DPA1 (major histocompatibility complex, class II, DP alpha 1)
- GAPT (GRB2 binding adaptor protein, transmembrane)
- HLA-DQA2 (major histocompatibility complex, class II, DQ alpha 2)
- HLA-DMA (major histocompatibility complex, class II, DM alpha)
- CD74 (CD74 molecule)
- CSF2RB (colony stimulating factor 2 receptor subunit beta)
- HLA-DRB5 (major histocompatibility complex, class II, DR beta 5)
- HLA-DOB (major histocompatibility complex, class II, DO beta)
- HLA-DMB (major histocompatibility complex, class II, DM beta)
- HLA-DRB3 (major histocompatibility complex, class II, DR beta 3)
- CARD9 (caspase recruitment domain family member 9)
- HLA-DRB1 (major histocompatibility complex, class II, DR beta 1)
- FCER1A (Fc epsilon receptor Ia)
- HLA-DQA1 (major histocompatibility complex, class II, DQ alpha 1)
- IL2RB (interleukin 2 receptor subunit beta)
- HLA-DOA (major histocompatibility complex, class II, DO alpha)
- IL9R (interleukin 9 receptor)
- HLA-DQB2 (major histocompatibility complex, class II, DQ beta 2)
- TLR8 (toll like receptor 8)
- IL21R (interleukin 21 receptor)
- CD81 (CD81 molecule)
- CD19 (CD19 molecule)
- GNAO1 (G protein subunit alpha o1)
- HLA-DRA (major histocompatibility complex, class II, DR alpha)
- ZP3 (zona pellucida glycoprotein 3)
- B2M (beta-2-microglobulin)
- HLA-DRB4 (major histocompatibility complex, class II, DR beta 4)
- CD27 (CD27 molecule)
- MPL (MPL proto-oncogene, thrombopoietin receptor)
